microRNA set: CAPZA1
Species: Homo sapiens
Database: miEAA, NPInter precursor

microRNAs (5):
- hsa-mir-122
- hsa-mir-196a-2
- hsa-mir-30c-1
- hsa-mir-6766
- hsa-mir-6838
